Set: pulmonary artery
Species: Homo sapiens
Database: Harmonizome dataset TISSUES Curated Tissue Protein Expression Evidence Scores
Description: An artery that conveys venous blood from the heart to the lungs. (BRENDA Tissue and Enzyme Source Ontology, BTO_0000778)
Set type: tissue
Association: protein-tissue associations by integrating evidence from manual literature curation
Measurement: association by literature curation

Genes (8):
- ANP32E (acidic nuclear phosphoprotein 32 family member E)
- ENSA (endosulfine alpha)
- KCNMA1 (potassium calcium-activated channel subfamily M alpha 1)
- NOX4 (NADPH oxidase 4)
- SMAD7 (SMAD family member 7)
- TBC1D8B (TBC1 domain family member 8B)
- TCEANC (transcription elongation factor A N-terminal and central domain containing)
- TSC22D3 (TSC22 domain family member 3)
